KCNC2 (Homo sapiens): relations recorded in MSigDB transcription factor motif sets

KCNC2 has its expression controlled by BPTF; FOXO4; MAZ; TCF3; TFCP2.